GO term: ATPase-coupled intramembrane lipid carrier activity
Species: Canis lupus familiaris
Database: Gene Ontology annotations
Description: Catalysis of the movement of lipids from one membrane leaflet to the other, driven by ATP hydrolysis. This includes flippases and floppases.
Identifier: GO:0140326
Parent terms: is a intramembrane lipid carrier activity; is a ATP-dependent activity
Child terms with annotated genes: flippase activity (11); floppase activity (5)
Aspect: molecular function
Evidence codes: IBA biological aspect of ancestor; IEA electronic annotation

Genes annotated directly: enables, IEA; IBA (10):
ATP11B, ATP11A, LOC611901, ATP10A, ATP8B4, ATP10B, ATP11C, ATP9B, LOC486036, ATP8B1

Genes annotated directly: enables, IEA (10):
- ATP10D (ATPase phospholipid transporting 10D (putative))
- ATP8A1 (ATPase phospholipid transporting 8A1)
- ABCB4 (ATP binding cassette subfamily B member 4)
- ATP8A2 (ATPase phospholipid transporting 8A2)
- ABCA7 (ATP binding cassette subfamily A member 7)
- ABCA1 (ATP binding cassette subfamily A member 1)
- ATP8B2 (ATPase phospholipid transporting 8B2)
- ABCA4 (ATP binding cassette subfamily A member 4)
- ATP9A (ATPase phospholipid transporting 9A (putative))
- A0A8I3NRR9

Further genes annotated to more specific terms (3):
- RFT1 (RFT1 homolog)
- CDC50B (cell division cycle 50 P4-ATPase accessory subunit B)
- ABCB1 (ATP binding cassette subfamily B member 1)
